Gene set: antibody subcellular localization variant WBPhenotype:0001403
Species: Caenorhabditis elegans
Database: WormEnrichr library RNAi Phenotypes WormBase 2018
Set type: genes associated with a phenotype

Genes (54):
- ahsa-1 (Activator of Hsp90 ATPase AHSA1-like N-terminal domain-containing protein)
- air-1 (Aurora kinase)
- air-2 (Aurora/IPL1-related protein kinase 2)
- arp-1 (Actin)
- arx-2 (Actin-related protein 2)
- arx-5 (putative actin-related protein 2/3 complex subunit 3)
- atl-1 (Serine/threonine-protein kinase ATR;non-specific serine/threonine protein kinase)
- bub-1 (Mitotic checkpoint serine/threonine-protein kinase bub-1)
- car-1 (Protein LSM14 homolog car-1)
- cls-2 (Protein CLASP-2;TOG domain-containing protein)
- coh-3 (Rad21/Rec8-like protein C-terminal eukaryotic domain-containing protein)
- daf-41 (Co-chaperone protein daf-41)
- dnc-2 (putative dynactin subunit 2)
- ect-2 (Protein ECT2)
- hcp-1 (HoloCentric chromosome binding Protein)
- hcp-2 (HoloCentric chromosome binding Protein)
- him-1 (Structural maintenance of chromosomes protein 1)
- htp-3 (HORMA domain-containing protein)
- icp-1 (Inner centromere protein ARK-binding domain-containing protein)
- klp-19 (Kinesin-like protein klp-19)
- knl-1 (Outer kinetochore KNL1 complex subunit knl-1)
- let-92 (Serine/threonine-protein phosphatase 2A catalytic subunit)
- M117.3 (14-3-3 domain-containing protein)
- mel-28 (Protein mel-28)
- met-2 (Histone-lysine N-methyltransferase met-2)
- mrg-1 (Mortality factor related protein 1)
- ndc-80 (Kinetochore protein ndc-80)
- nmy-2 (Myosin-11)
- npp-10 (Nuclear pore complex protein Nup98)
- npp-2 (Nuclear pore complex protein Nup85)
- npp-6 (NUP160 middle TPR domain-containing protein)
- par-5 (14-3-3 domain-containing protein;14-3-3-like protein 1)
- par-6 (Partitioning defective protein 6)
- pbo-1 (EF-hand domain-containing protein)
- pph-5 (Serine/threonine specific protein phosphatases domain-containing protein;Serine/threonine-protein phosphatase 5)
- rack-1 (Small ribosomal subunit protein RACK1)
- rad-51 (DNA repair protein RAD51 homolog)
- rho-1 (Ras-like GTP-binding protein rhoA)
- rpa-1 (putative replication factor A 73 kDa subunit)
- rpt-4 (putative 26S proteasome regulatory subunit 10B)
- scc-2 (Nipped-B-like protein scc-2)
- sec-16A.1 (Protein transport protein sec-16A.1)
- sti-1 (Stress-induced-phosphoprotein 1)
- sun-1 (Sun domain-containing protein 1)
- tfg-1 (Protein tfg-1)
- unc-94 (Tropomodulin)
- vps-4 (vesicle-fusing ATPase)
- Y71A12B.10 (PB1 domain-containing protein)
- Y71F9AL.6 (Protein PBN1)
- Y71H2AL.2 (CX domain-containing protein)
- zen-4 (Kinesin-like protein)
- zim-1 (C2H2-type domain-containing protein)
- zim-2 (C2H2-type domain-containing protein)
- zim-3 (C2H2-type domain-containing protein)
